postsynaptic endocytosis
Homo sapiens, SynGO expert annotations, shown on human orthologs

Identifier: GO:0140239
Parent terms: under process in the postsynapse

Genes annotated directly (1):
- DNM2 (dynamin 2): (Cultured neurons, Over-expression, Antagonist / agonist, Confocal) PMID 31597090
